Organism: Homo sapiens
Source: miEAA, NPInter mature

microRNAs (12):
hsa-miR-125a-3p, hsa-miR-125b-5p, hsa-miR-130a-3p, hsa-miR-23a-3p, hsa-miR-23b-3p, hsa-miR-23c, hsa-miR-362-5p, hsa-miR-4319, hsa-miR-489-3p, hsa-miR-491-3p, hsa-miR-500b-5p, hsa-miR-532-3p

microRNA set: NONHSAG026311
